Phenotype: fat body
Species: Drosophila melanogaster
Database: FlyBase phenotype annotations (phenotypic class, or the anatomical structure affected)
Description: Collective term for the masses and sheets of adipose tissue that are distributed throughout the organism's body. The adult and larval fat bodies are composed of different cell lineages, but perform the same main function of fat storage (Musselman and Kuhnlein, 2018).
Identifier: FBbt:00005066
Parent terms: is a portion of tissue; part of adipose system
Child terms with annotated genes: embryonic/larval fat body (101); adult fat body (32)

Genes whose perturbation gives this phenotype (32):
- Atg1 (Autophagy-related 1): Atg1<Δ3D> PMID:15296714
- mir-8 (mir-8 stem loop): mir-8<Δ2> (somatic clone) PMID:20005803
- zda (zonda): zda<null> (somatic clone, third instar larval stage) PMID:28904211
- Vps28 (Vacuolar protein sorting 28): Vps28<k16503> (conditional, somatic clone) PMID:18474623
- Cdk4 (Cyclin-dependent kinase 4): Cdk4<3> (third instar larval stage) PMID:19742324
- Vps15 (Vacuolar protein sorting 15): Vps15<3> (somatic clone) PMID:18474623
- Seipin (seipin): Seipin<null> PMID:21533227
- srl (spargel): srl<KG08646> PMID:19910925
- Pcyt1 (Phosphocholine cytidylyltransferase 1): Pcyt1<16919> PMID:21533227
- Atg8a (Autophagy-related 8a): Atg8a<KG07569> PMID:24036278
- Sec22 (Secretory 22): Sec22<ERM1> (somatic clone) PMID:25670863
- Desat1 (Desaturase 1): Desat1<119A> (somatic clone) PMID:19587536; Desat1<11A> (somatic clone) PMID:19587536; Desat1<11A> PMID:19587536
- Nprl2 (Nitrogen permease regulator-like 2): Nprl2<1> (third instar larval stage, nutrition conditional) PMID:27672113
- Ets97D (Ets at 97D): Ets97D<613> PMID:19910925
- Caf1-180 (Chromatin assembly factor 1, p180 subunit): Caf1-180<270> PMID:17916346
- Erk7 (Extracellularly regulated kinase 7): Erk7<1> PMID:33369866
- RNaseZ (Ribonuclease Z): RNaseZ<ED24> (cell autonomous, somatic clone) PMID:23867108
- Ubqn (Ubiquilin): Ubqn<1> (prepupal stage P4) PMID:30804504
- mTor (mechanistic Target of rapamycin): mTor<ΔP> (somatic clone) PMID:17208179; mTor<k17004> PMID:19914231; mTor<ΔP> PMID:15296714; 1 more
- wash (washout): wash<Δ185> (third instar larval stage, nutrition conditional) PMID:27884932; wash<Δ185> (third instar larval stage) PMID:27884932
- Lsd-2 (Lipid storage droplet-2): Lsd2<KG00149> PMID:12676093; Lsd2<40> PMID:12676093; Lsd2<51> PMID:12676093
- Med (Medea): Med<2> PMID:7705627
- Atg16 (Autophagy-related 16): Atg16<d67> (somatic clone, third instar larval stage, nutrition conditional) PMID:27708416; Atg16<d129> (somatic clone, third instar larval stage, nutrition conditional) PMID:27708416; Atg16<d67> (third instar larval stage, nutrition conditional) PMID:27708416
- ds (dachsous): ds<38k> (third instar larval stage) PMID:26497083; ds<D36> (third instar larval stage) PMID:26497083
- gbb (glass bottom boat): gbb<2> PMID:10353905; gbb<3> PMID:19914231; gbb<3> PMID:10353905; 2 more
- RecQ4 (RecQ4 helicase): RecQ4<19> PMID:18755177
- l(3)gl (lethal (3) giant larvae): l(3)gl<1>
- Pi3K92E (Phosphatidylinositol 3-kinase 92E): Pi3K92E<A> PMID:15296714; Pi3K92E<A> PMID:10508611
- Frd (Freckled): Frd<1> PMID:5689749
- casp (caspar): casp<P1> PMID:17050695
- Pten (Phosphatase and tensin homolog): Pten<117> (nutrition conditional) PMID:23853709
- dsb (debris buster): dsb<ko> (larval stage) PMID:28821389

Further genes annotated to more specific terms (122):
- SERCA (Sarco/endoplasmic reticulum Ca(2+)-ATPase)
- Lst8 (Lst8)
- srp (serpent)
- Mtpalpha (Mitochondrial trifunctional protein alpha subunit)
- Pi3K59F (Phosphatidylinositol 3-kinase 59F)
- Sgp (Sgroppino)
- Sk2 (Sphingosine kinase 2)
- ERp44 (Endoplasmic reticulum protein 44)
- Atf3 (Activating transcription factor 3)
- sNPF (short neuropeptide F precursor)
- S6k (Ribosomal protein S6 kinase)
- AP-2alpha (Adaptor Protein complex 2, alpha subunit)
- Egm (Enigma)
- Trf2 (TATA box binding protein-related factor 2)
- path (pathetic)
- mrt (martik)
- Miga (Mitoguardin)
- Arc1 (Activity-regulated cytoskeleton associated protein 1)
- Lsd-1 (Lipid storage droplet-1)
- mnd (minidiscs)
- shi (shibire)
- Pis (Phosphatidylinositol synthase)
- Rab7 (Rab7)
- iPLA2-VIA (calcium-independent phospholipase A2 VIA)
- Cpsf5 (Cleavage and polyadenylation specific factor 5)
- Chchd2 (Coiled-coil-helix-coiled-coil-helix domain containing 2)
- THADA (THADA)
- tin (tinman)
- Wdr24 (WD repeat domain 24)
- Mp (Multiplexin)
- Trpml (Transient receptor potential cation channel, mucolipin)
- Taf9 (TBP-associated factor 9)
- Rab2 (Rab2)
- Atg13 (Autophagy-related 13)
- Cdc14 (Cell division cycle 14)
- Hr96 (Hormone receptor-like in 96)
- Ctns (Cystinosin)
- Trpm (Transient receptor potential cation channel, subfamily M)
- hh (hedgehog)
- spag (spaghetti)
- Rel (Relish)
- nero (nero)
- scrib (scribble)
- clu (clueless)
- Invadolysin (invadolysin)
- Nepl15 (Neprilysin-like 15)
- bmm (brummer)
- Elp6 (Elongator complex protein 6)
- BubR1 (Bub1-related kinase)
- Galphas (G protein alpha subunit s)
- TP53INP (Tumor protein p53 inducible nuclear protein)
- en (engrailed)
- Cpsf6 (Cleavage and polyadenylation specific factor 6)
- ifc (infertile crescent)
- Mtpbeta (Mitochondrial trifunctional protein beta subunit)
- CG46280 (uncharacterized protein)
- ap (apterous)
- lqf (liquid facets)
- eEF5 (eukaryotic translation elongation factor 5)
- scny (scrawny)
- CycG (Cyclin G)
- AP-1-2beta (Adaptor Protein complex 1/2, beta subunit)
- Rab3-GAP (Rab3 GTPase activating protein)
- Vps16A (Vacuolar protein sorting 16A)
- krz (kurtz)
- CG3740 (uncharacterized protein)
- Polr1B (RNA polymerase I subunit B)
- Recs1 (Recs1)
- AkhR (Adipokinetic hormone receptor)
- Atg6 (Autophagy-related 6)
- spri (sprint)
- hop (hopscotch)
- mama (maternal metaphase arrest)
- ACC (Acetyl-CoA carboxylase)
- wg (wingless)
- vap (vacuolar peduncle)
- mxc (multi sex combs)
- mfs(3)G (male female sterile G)
- Rack1 (Receptor of activated protein kinase C 1)
- slif (slimfast)
- GLaz (Glial Lazarillo)
- Torsin (torsin)
- comt (comatose)
- Chc (Clathrin heavy chain)
- Gp93 (Glycoprotein 93)
- Hph (HIF prolyl hydroxylase)
- eve (even skipped)
- LanB2 (Laminin B2)
- Atg14 (Autophagy-related 14)
- Vps11 (Vacuolar protein sorting 11)
- Myc (Myc)
- Atg17 (Autophagy-related 17)
- Nhe2 (Na[+]/H[+] hydrogen exchanger 2)
- Mon1 (Monensin sensitivity 1)
- Rab40 (Rab40)
- clt (cricklet)
- Targ (Tarag)
- Atg18a (Autophagy-related 18a)
- Rab5 (Rab5)
- Ndg (Nidogen)
- crq (croquemort)
- Akh (Adipokinetic hormone)
- Yp1 (Yolk protein 1)
- Sap-r (Saposin-related)
- Nazo (nazo)
- HP1b (Heterochromatin Protein 1b)
- for (foraging)
- Gba1b (Glucocerebrosidase 1b)
- Uvrag (UV-resistance associated gene)
- crc (cryptocephal)
- Tcs3 (Threonyl-carbamoyl synthesis 3)
- Atg101 (Autophagy-related 101)
- Hsl (Hormone-sensitive lipase)
- mir-125 (mir-125 stem loop)
- PGRP-LC (Peptidoglycan recognition protein LC)
- SNF4Agamma (SNF4/AMP-activated protein kinase gamma subunit)
- CYLD (Cylindromatosis)
- PGRP-LB (Peptidoglycan recognition protein LB)
- Mad (Mothers against dpp)
- AMPKalpha (AMP-activated protein kinase alpha subunit)
- BHD (Birt-Hogg-Dube)
- blw (bellwether)
